PMC5220678 F2
Homo sapiens, Enrichr library PFOCR Pathways 2023

Study: PMC5220678
Set type: genes read from a pathway figure of a published paper
Resource: https://pfocr.wikipathways.org/

Genes (15):
- SMAD3 (SMAD family member 3)
- AXIN2 (axin 2)
- BMP2 (bone morphogenetic protein 2)
- SMAD4 (SMAD family member 4)
- SMAD7 (SMAD family member 7)
- TGFB3 (transforming growth factor beta 3)
- TGFB1 (transforming growth factor beta 1)
- SMAD5 (SMAD family member 5)
- SMAD1 (SMAD family member 1)
- TGFBR3 (transforming growth factor beta receptor 3)
- SMAD6 (SMAD family member 6)
- APC (APC regulator of Wnt signaling pathway)
- TGFBR2 (transforming growth factor beta receptor 2)
- BMP4 (bone morphogenetic protein 4)
- BMPR2 (bone morphogenetic protein receptor type 2)
